Hemorrhage of gastrointestinal tract
Homo sapiens, Enrichr library PheWeb 2019

Set type: genes mapped to variants associated with a trait
Resource: http://pheweb.sph.umich.edu/

Genes (19):
ARSF, CALR3, CHST8, COLEC10, CTD-3222D19.2, HNF1A, HS3ST3A1, IL12RB1, LINGO2, OASL, OTOL1, P2RX7, PMFBP1, PTHLH, SLC38A11, SNX16, TOX3, TTLL7, ZFHX3
